microRNA set: NONMMUG004051
Species: Mus musculus
Database: miEAA, NPInter mature

microRNAs (8):
- mmu-miR-7229-5p
- mmu-miR-1962
- mmu-miR-493-3p
- mmu-miR-877-5p
- mmu-miR-199b-5p
- mmu-miR-411-3p
- mmu-miR-485-5p
- mmu-miR-199a-5p
